Organism: Homo sapiens
Source: ChEA3, Enrichr query co-occurrence library
Content: the 300 genes that most often appear with the factor in gene lists submitted for enrichment analysis

Co-occurring genes (298):
NCOA3, BHLHE40, JUN, FOS, EGR1, CDKN1A, NFKBIA, MYC, VIM, CEBPB, HIF1A, KLF6, TXNIP, DDIT4, DDR2, CD44, STAT3, DUSP12, PRNP, CTDSP2, HOOK2, SGK1, B2M, ZFP36L1, ZFP36,
ATF3, DUSP6, GADD45A, ANXA1, KLF4, BTG1, MCL1, SQSTM1, CCND1, JUNB, IFITM3, STAT1, SLC38A1, IER3, HMOX1, HSPB1, NR3C1, BTG2, ANXA2, IRF1, FTH1, ITM2C, ID2, CD9, SDC4,
LGALS3, SLC38A2, DLEC1, TRAF3, BCL6, THBS1, VEGFA, ACTB, CEBPD, FN1, UBC, ZFP36L2, HSPA8, RHOB, HSP90AA1, XBP1P1, ID3, GADD45B, ABCA1, HSPA5, RGS2, NFKB1, S100A10, ANXA5, LITAF,
CLIC4, POLR1G, AURKB, PXDN, PHLDA1, AHNAK, CITED2, CSTB, ETS2, TXNRD1, CTSB, CXXC1, HERPUD1, FOXO3, PTGS2, GATD3, TGIF1, EPRS1, TGFBR2, RUNX1, APOE, SLC2A1, LGALS1, MT2A, ARID5B,
EFNA2, TGM2, LDHA, JUND, FOSL2, NFIL3, TNFAIP3, TIPARP, CXCR4, CCN2, ICAM1, NAMPT, PIK3R1, S100A6, EZR, SOCS3, EPAS1, NDRG1, PDPK1, CTNNB1, COLEC11, MTCH1, TNFRSF1A, ITGB1, CCND2,
NR4A1, GLUL, ID1, ATF4, YWHAZ, LMNA, EMP1, SMAD3, MSN, PTEN, GAPDH, ETS1, NFKBIZ, SPARC, TAGLN2, DDIT3, LRIG1, PLPP3, CTSD, IDH1, SOD2, TRIB1, CCN1, EGFR, GSN,
ALDOA, EIF1, HSP90AB1, SERPINE1, GRN, LGALS3BP, ERRFI1, TFRC, CAT, IL6ST, ATP1B1, NOTCH1, PRKCSH, PPP1R15A, KLF10, PLIN2, CFLAR, IFNGR1, SLC3A2, SDCBP, DNPEP, MYH9, MBNL1, RTN4, PXMP2,
CNTN1, PPARG, IFRD1, PTP4A1, APP, MAFF, IQGAP1, ITM2B, NR4A2, CEBPA, CREG1, TGFBI, LONP1, TIMP3, PABPC1, AHR, CLU, GJA1, CLTC, MRPS12, TSC22D3, INSIG1, KLF9, IER5, FOXO1,
LDLR, PNRC1, GDF15, HSP90B1, TSC22D1, SELENOP, CNN3, SLC7A5, GLRX, IVNS1ABP, NRIP1, CAPN2, PRDX1, CTSS, BAG3, BRIP1, PKM, SOX4, MRPS7, LAMP2, HOOK1, PCDHB16, ACTG1, RND3, TPM1,
ITGAV, CTSC, CLIC1, PFKFB3, GNAS, TOB1, MGST1, GPX1, FLNB, HSPH1, NQO1, BCL3, TIMP2, TINAGL1, SERPINE2, SLC7A11, ALCAM, HSPD1, MTHFD2, GNPDA1, CD74, CCL2, HNRNPA2B1, S100A4, IL1B,
ACTN1, IGF1R, PKN1, EEF1A1, CSRP1, MAT2A, TIMP1, SMAD7, DUSP5, TUBB2A, MYL12A, IRS2, HMGCS1, GSTP1, JAK1, CAV1, DNAJB1, PMAIP1, TCF7L2, IRF2BP2, MARCKS, CREB1, BIRC3, HEXB, ATP1A1,
FZR1, CYP1B1, TUBB6, PRDX5, TUBA1A, ALDH2, ADM, GBP2, ENO1, IER2, RHOA, ANXA3, PLPPR3, WSB1, SLC20A1, IFITM2, ACTR3, CD14, PDE4B, DNAJA1, IGFBP3, MRTFA, PLAUR

Transcription factor: NFE2L2 (NFE2 like bZIP transcription factor 2)
